Self-reported atrial fibrillation 20002 1471
Homo sapiens, Enrichr library UK Biobank GWAS v1

Set type: genes mapped to variants associated with a trait
Resource: https://www.ukbiobank.ac.uk/tag/gwas/

Genes (13):
- NKX2-5 (NK2 homeobox 5)
- GBF1 (golgi brefeldin A resistant guanine nucleotide exchange factor 1)
- KCNN3 (potassium calcium-activated channel subfamily N member 3)
- PITX2 (paired like homeodomain 2)
- CLEC16A (C-type lectin domain containing 16A)
- CAV1 (caveolin 1)
- AOPEP (aminopeptidase O (putative))
- SH3PXD2A (SH3 and PX domains 2A)
- ZFHX3 (zinc finger homeobox 3)
- NTMT2 (N-terminal Xaa-Pro-Lys N-methyltransferase 2)
- KCND3 (potassium voltage-gated channel subfamily D member 3)
- TNFSF13B (TNF superfamily member 13b)
- LRPPRC (leucine rich pentatricopeptide repeat containing)
